Term: liver
Species: Sus scrofa
Database: TISSUES (Jensen lab), knowledge channel; confidence from 1 to 5
Description: 1: A large very vascular glandular organ of vertebrates that secretes bile and causes important changes in many of the substances contained in the blood (as by converting sugars into glycogen which it stores up until required and by forming urea). 2: Any of various large compound glands associated with the digestive tract of invertebrate animals and probably concerned with the secretion of digestive enzymes.
Identifier: BTO:0000759
Parent terms: is a digestive gland; is a viscus
Aspect: BrendaTissueOBO

Genes annotated directly: confidence 4, UniProtKB-RC (104):
- C3 (complement C3)
- NTAN1 (N-terminal asparagine amidase)
- MGAT2 (alpha-1,6-mannosyl-glycoprotein 2-beta-N-acetylglucosaminyltransferase)
- PTBP1 (polypyrimidine tract binding protein 1)
- DHFR (dihydrofolate reductase)
- ST3GAL1 (ST3 beta-galactoside alpha-2,3-sialyltransferase 1)
- F9 (coagulation factor IX)
- ADRA2A (adrenoceptor alpha 2A)
- SGMS1 (sphingomyelin synthase 1)
- NR3C1 (nuclear receptor subfamily 3 group C member 1)
- AMBP (alpha-1-microglobulin/bikunin precursor)
- PMVK (phosphomevalonate kinase)
- CYP19A1 (cytochrome P450 family 19 subfamily A member 1)
- C4BPA (complement component 4 binding protein alpha)
- GSTO1 (glutathione S-transferase omega 1)
- HMGCS2 (3-hydroxy-3-methylglutaryl-CoA synthase 2)
- ANG (angiogenin)
- CYP2D6 (cytochrome P450 family 2 subfamily D member 6)
- HPX (hemopexin)
- PRKAA2 (protein kinase AMP-activated catalytic subunit alpha 2)
- ACR (acrosin)
- GLRX (glutaredoxin)
- GANAB (glucosidase II alpha subunit)
- OBP2B (odorant binding protein 2B)
- NPG1 (protegrin 1)
- F5 (coagulation factor V)
- DNASE2 (deoxyribonuclease 2, lysosomal)
- LTA (lymphotoxin alpha)
- HADH (hydroxyacyl-CoA dehydrogenase)
- GNMT (glycine N-methyltransferase)
- GCDH (glutaryl-CoA dehydrogenase)
- MT-2B (metallothionein-2A)
- PROC (protein C, inactivator of coagulation factors Va and VIIIa)
- FMO1 (flavin containing dimethylaniline monoxygenase 1)
- FOS (Fos proto-oncogene, AP-1 transcription factor subunit)
- GPAM (glycerol-3-phosphate acyltransferase, mitochondrial)
- PRKAB1 (protein kinase AMP-activated non-catalytic subunit beta 1)
- PRKAG1 (protein kinase AMP-activated non-catalytic subunit gamma 1)
- OTC (ornithine transcarbamylase)
- PSEN2 (presenilin 2)
- APOC3 (apolipoprotein C3)
- CES1 (carboxylesterase 1)
- KMO (kynurenine 3-monooxygenase)
- RNH1 (ribonuclease/angiogenin inhibitor 1)
- GGTA1 (glycoprotein alpha-galactosyltransferase 1)
- HPD (4-hydroxyphenylpyruvate dioxygenase)
- LEPR (leptin receptor)
- ALB (albumin)
- EIF2S1 (eukaryotic translation initiation factor 2 subunit alpha)
- MT1D (metallothionein-1E)
- AKR1E2 (aldo-keto reductase family 1 member E2)
- ACADL (acyl-CoA dehydrogenase long chain)
- PLG (plasminogen)
- HSP90B1 (heat shock protein 90 beta family member 1)
- ITIH2 (inter-alpha-trypsin inhibitor heavy chain 2)
- TTR (transthyretin)
- BHMT (betaine--homocysteine S-methyltransferase)
- COMT (catechol-O-methyltransferase)
- CSF3 (colony stimulating factor 3)
- IL6R (interleukin 6 receptor)
- ITIH1 (inter-alpha-trypsin inhibitor heavy chain 1)
- THOP1 (thimet oligopeptidase 1)
- APOE (apolipoprotein E)
- IFNG (interferon gamma)
- BAX (BCL2 associated X, apoptosis regulator)
- DPYD (dihydropyrimidine dehydrogenase)
- ETFB (electron transfer flavoprotein subunit beta)
- GMPPA (GDP-mannose pyrophosphorylase A)
- CYB5A (cytochrome b5 type A)
- EPOR (erythropoietin receptor)
- SDHB (succinate dehydrogenase complex iron sulfur subunit B)
- CYP4A21 (cytochrome P450 family 4 subfamily A member 21)
- CYP8B1 (cytochrome P450 family 8 subfamily B member 1)
- F12 (coagulation factor XII)
- ITIH4 (inter-alpha-trypsin inhibitor heavy chain 4)
- MAN1A1 (mannosidase alpha class 1A member 1)
- APEH (acylaminoacyl-peptide hydrolase)
- GPX4 (glutathione peroxidase 4)
- GAPDH (glyceraldehyde-3-phosphate dehydrogenase)
- F2 (coagulation factor II, thrombin)
- MYC (MYC proto-oncogene, bHLH transcription factor)
- ACADS (acyl-CoA dehydrogenase short chain)
- PGD (phosphogluconate dehydrogenase)
- SERPINA1 (serpin family A member 1)
- APOM (apolipoprotein M)
- PSMC5 (proteasome 26S subunit, ATPase 5)
- APOA1 (apolipoprotein A1)
- ABAT (4-aminobutyrate aminotransferase)
- NLN (neurolysin)
- TXN (thioredoxin)
- ACP1 (acid phosphatase 1)
- PGRMC1 (progesterone receptor membrane component 1)
- HMGCR (3-hydroxy-3-methylglutaryl-CoA reductase)
- ACADM (acyl-CoA dehydrogenase medium chain)
- EEF1B2 (eukaryotic translation elongation factor 1 beta 2)
- TNF (tumor necrosis factor)
- HP (haptoglobin)
- SREBF1 (sterol regulatory element binding transcription factor 1)
- HADHA (hydroxyacyl-CoA dehydrogenase trifunctional multienzyme complex subunit alpha)
- AHSG (alpha 2-HS glycoprotein)
- TF-2
- DDOST (dolichyl-diphosphooligosaccharide--protein glycosyltransferase non-catalytic subunit)
- MT1A (metallothionein 1A)
- SDHA (succinate dehydrogenase complex flavoprotein subunit A)
